positive regulation of smooth muscle hypertrophy
Rattus norvegicus, Gene Ontology annotations

Any process that activates or increases the frequency, rate or extent of smooth muscle hypertrophy.

Identifier: GO:1905149
Synonyms: up regulation of smooth muscle hypertrophy; up-regulation of smooth muscle hypertrophy; upregulation of smooth muscle hypertrophy
Parent terms: is a positive regulation of muscle hypertrophy; is a positive regulation of muscle adaptation; is a regulation of smooth muscle hypertrophy
Regulates: positively regulates smooth muscle hypertrophy
Aspect: biological process
Evidence codes: IMP mutant phenotype

Genes annotated directly (2):
- Mir17 (microRNA 17): involved in, IMP (occurs in pulmonary artery; part of cellular response to stress) PMID:22161164
- Mir106a (microRNA 106a): involved in, IMP (occurs in pulmonary artery; part of cellular response to stress) PMID:22161164
